Organism: Mus musculus
Source: singleCellBase
Tissue: Kidney

Markers, PMID 32571916 (3):
Thsd4 Myh11 Pdgfrb

Cell type: Pericytes, Kidney
Papers: Cell profiling of mouse acute kidney injury reveals conserved cellular responses to injury
